Relations of Homo sapiens SPRR2F in curated interaction databases, through Pathway Commons

SPRR2F interacts with EGFR (BioGRID) [PMID 36736316]; HDAC2 (BioGRID) [PMID 30737378]; PTK6 (BioGRID) [PMID 36736316].